Organism: Homo sapiens
Source: Enrichr library lncHUB lncRNA Co-Expression
Set type: genes whose expression correlates most with the named gene across public RNA-seq samples
Resource: https://amp.pharm.mssm.edu/lnchub/

Genes (100):
- TNFSF11 (TNF superfamily member 11)
- METTL1 (methyltransferase 1, tRNA methylguanosine)
- GPC6 (glypican 6)
- CYP27B1 (cytochrome P450 family 27 subfamily B member 1)
- MMP2 (matrix metallopeptidase 2)
- CDH5 (cadherin 5)
- C1QTNF6 (C1q and TNF related 6)
- TSFM (Ts translation elongation factor, mitochondrial)
- DAB1 (DAB adaptor protein 1)
- CACNG3 (calcium voltage-gated channel auxiliary subunit gamma 3)
- IKBIP (IKBKB interacting protein)
- VEGFC (vascular endothelial growth factor C)
- MPZL1 (myelin protein zero like 1)
- ADAMTS12 (ADAM metallopeptidase with thrombospondin type 1 motif 12)
- PXDN (peroxidasin)
- GPR78 (G protein-coupled receptor 78)
- NID2 (nidogen 2)
- PRND (prion like protein doppel)
- MDM2 (MDM2 proto-oncogene)
- CKAP4 (cytoskeleton associated protein 4)
- GLT8D2 (glycosyltransferase 8 domain containing 2)
- EPHA8 (EPH receptor A8)
- LGI2 (leucine rich repeat LGI family member 2)
- GJA4 (gap junction protein alpha 4)
- COL4A2 (collagen type IV alpha 2 chain)
- BMP1 (bone morphogenetic protein 1)
- LOX (lysyl oxidase)
- THY1 (Thy-1 cell surface antigen)
- ADAM12 (ADAM metallopeptidase domain 12)
- COL4A1 (collagen type IV alpha 1 chain)
- ADAMTS2 (ADAM metallopeptidase with thrombospondin type 1 motif 2)
- ELAPOR2 (endosome-lysosome associated apoptosis and autophagy regulator family member 2)
- CCDC59 (coiled-coil domain containing 59)
- ADAMTS7 (ADAM metallopeptidase with thrombospondin type 1 motif 7)
- RICTOR (RPTOR independent companion of MTOR complex 2)
- TNFRSF4 (TNF receptor superfamily member 4)
- PCDH12 (protocadherin 12)
- PMM2 (phosphomannomutase 2)
- TBC1D15 (TBC1 domain family member 15)
- CHPF (chondroitin polymerizing factor)
- CXCL12 (C-X-C motif chemokine ligand 12)
- POSTN (periostin)
- NOTCH4 (notch receptor 4)
- ROBO4 (roundabout guidance receptor 4)
- CTDSP2 (CTD small phosphatase 2)
- TNFSF4 (TNF superfamily member 4)
- YIPF5 (Yip1 domain family member 5)
- MAFB (MAF bZIP transcription factor B)
- CPZ (carboxypeptidase Z)
- SSC5D (scavenger receptor cysteine rich family member with 5 domains)
- TIPRL (TOR signaling pathway regulator)
- EEF1AKMT3 (EEF1A lysine methyltransferase 3)
- MRC2 (mannose receptor C-type 2)
- COL6A2 (collagen type VI alpha 2 chain)
- P3H3 (prolyl 3-hydroxylase 3)
- LAMA4 (laminin subunit alpha 4)
- GPX7 (glutathione peroxidase 7)
- RCN3 (reticulocalbin 3)
- ELMO2 (engulfment and cell motility 2)
- THBS2 (thrombospondin 2)
- FKBP10 (FKBP prolyl isomerase 10)
- IBSP (integrin binding sialoprotein)
- VKORC1 (vitamin K epoxide reductase complex subunit 1)
- CD93 (CD93 molecule)
- CREG1 (cellular repressor of E1A stimulated genes 1)
- PDGFRB (platelet derived growth factor receptor beta)
- DHX35 (DEAH-box helicase 35)
- SLC19A4P (solute carrier family 19 member 4, pseudogene)
- P3H1 (prolyl 3-hydroxylase 1)
- COLGALT1 (collagen beta(1-O)galactosyltransferase 1)
- PDGFB (platelet derived growth factor subunit B)
- GPIHBP1 (glycosylphosphatidylinositol anchored high density lipoprotein binding protein 1)
- FKBP14 (FKBP prolyl isomerase 14)
- BLTP3B (bridge-like lipid transfer protein family member 3B)
- COL5A2 (collagen type V alpha 2 chain)
- OLFML2B (olfactomedin like 2B)
- METTL22 (methyltransferase 22, Kin17 lysine)
- ATXN7L3B (ataxin 7 like 3B)
- CERCAM (cerebral endothelial cell adhesion molecule)
- COL5A3 (collagen type V alpha 3 chain)
- ADAMTS4 (ADAM metallopeptidase with thrombospondin type 1 motif 4)
- ATP23 (ATP23 metallopeptidase and ATP synthase assembly factor homolog)
- BCL6B (BCL6B transcription repressor)
- SLC35H1 (solute carrier family 35 member H1)
- CCDC102B (coiled-coil domain containing 102B)
- GPX8 (glutathione peroxidase 8 (putative))
- KDELR3 (KDEL endoplasmic reticulum protein retention receptor 3)
- FKBP7 (FKBP prolyl isomerase 7)
- ALDH1L2 (aldehyde dehydrogenase 1 family member L2)
- COL5A1 (collagen type V alpha 1 chain)
- P4HA3 (prolyl 4-hydroxylase subunit alpha 3)
- CD248 (CD248 molecule)
- FAP (fibroblast activation protein alpha)
- PAM (peptidylglycine alpha-amidating monooxygenase)
- SERPINH1 (serpin family H member 1)
- CHSY3 (chondroitin sulfate synthase 3)
- ITGA11 (integrin subunit alpha 11)
- TICAM2 (TIR domain containing adaptor molecule 2)
- WDR36 (WD repeat domain 36)
- CPXM1 (carboxypeptidase X, M14 family member 1)

Gene list: LINC01363
